Disease: autosomal dominant nonsyndromic deafness 2B
Species: Xenopus laevis
Database: Alliance of Genome Resources disease annotations
Description: An autosomal dominant nonsyndromic deafness that is characterized postlingual onset in the fourth decade of life with by high frequency progressive hearing loss and has material basis in mutation in the GJB3 gene on chromosome 1p34.3.
Identifier: DOID:0110559
Synonyms: autosomal dominant deafness 2B; AUTOSOMAL DOMINANT NONSYNDROMIC HEARING LOSS 2B; DFNA2B
Parent terms: is a autosomal dominant nonsyndromic deafness
Evidence codes: IEA electronic annotation

Associated genes (2):
- gjb3.L (gap junction protein beta 3 L homeolog): implicated via orthology, IEA based on GJB3 (Hsa)
- gjb3.S (gap junction protein beta 3 S homeolog): implicated via orthology, IEA based on GJB3 (Hsa)
